Cerebral Amyloid Angiopathy
Homo sapiens, Harmonizome dataset DisGeNET Gene-Disease Associations

An amyloidosis where amyloid protein progressively deposits in cerebral blood vessel walls with subsequent degenerative vascular changes that usually result in spontaneous cerebral hemorrhage, ischemic lesions and progressive dementia. (Human Disease Ontology, DOID_9246)

Link: https://www.disgenet.org/browser/0/1/0/C0085220
Set type: disease
Association: gene-disease associations curated from genetic association studies
Measurement: genetic association by data aggregation from genome-wide association and other genetic association studies

Genes (69):
- IL10 (interleukin 10)
- ACE2 (angiotensin converting enzyme 2)
- ABCA1 (ATP binding cassette subfamily A member 1)
- CD44 (CD44 molecule (IN blood group))
- GPC1 (glypican 1)
- LAMC2 (laminin subunit gamma 2)
- AOC2 (amine oxidase copper containing 2)
- HSPG2 (heparan sulfate proteoglycan 2)
- CD68 (CD68 molecule)
- LDLR (low density lipoprotein receptor)
- ITGAX (integrin subunit alpha X)
- TGFB1 (transforming growth factor beta 1)
- BACE1 (beta-secretase 1)
- HSPB6 (heat shock protein family B (small) member 6)
- MME (membrane metalloendopeptidase)
- ADAM10 (ADAM metallopeptidase domain 10)
- IL17A (interleukin 17A)
- F2 (coagulation factor II, thrombin)
- APP (amyloid beta precursor protein)
- MMP9 (matrix metallopeptidase 9)
- HSPB8 (heat shock protein family B (small) member 8)
- IDE (insulin degrading enzyme)
- PTPRC (protein tyrosine phosphatase receptor type C)
- DDR1 (discoidin domain receptor tyrosine kinase 1)
- PLG (plasminogen)
- A2M (alpha-2-macroglobulin)
- ANGPTL4 (angiopoietin like 4)
- TARDBP (TAR DNA binding protein)
- CRHR2 (corticotropin releasing hormone receptor 2)
- GSN (gelsolin)
- AQP4 (aquaporin 4)
- ACTB (actin beta)
- CSF2 (colony stimulating factor 2)
- SERPINA3 (serpin family A member 3)
- GH1 (growth hormone 1)
- TSHZ1 (teashirt zinc finger homeobox 1)
- TWIST1 (twist family bHLH transcription factor 1)
- PSEN2 (presenilin 2)
- IL1A (interleukin 1 alpha)
- APOE (apolipoprotein E)
- COL4A2 (collagen type IV alpha 2 chain)
- PDE3A (phosphodiesterase 3A)
- CST3 (cystatin C)
- CLU (clusterin)
- LIF (LIF interleukin 6 family cytokine)
- CD40LG (CD40 ligand)
- ACE (angiotensin I converting enzyme)
- NOTCH3 (notch receptor 3)
- MCIDAS (multiciliate differentiation and DNA synthesis associated cell cycle protein)
- BCHE (butyrylcholinesterase)
- SUCLA2 (succinate-CoA ligase ADP-forming subunit beta)
- NECTIN2 (nectin cell adhesion molecule 2)
- HSPB2 (heat shock protein family B (small) member 2)
- APCS (amyloid P component, serum)
- APOA1 (apolipoprotein A1)
- TTR (transthyretin)
- AOC3 (amine oxidase copper containing 3)
- PRNP (prion protein (Kanno blood group))
- TRAPPC12 (trafficking protein particle complex subunit 12)
- SNCA (synuclein alpha)
- PSEN1 (presenilin 1)
- HDAC9 (histone deacetylase 9)
- ABCB1 (ATP binding cassette subfamily B member 1)
- MAPT (microtubule associated protein tau)
- SORL1 (sortilin related receptor 1)
- MBP (myelin basic protein)
- ABCG2 (ATP binding cassette subfamily G member 2 (JR blood group))
- AGT (angiotensinogen)
- ITM2B (integral membrane protein 2B)
